GO term: ceramide kinase activity
Species: Gallus gallus
Database: Gene Ontology annotations
Description: Catalysis of the reaction: an N-acylsphing-4-enine + ATP = ADP + an N-acylsphing-4-enine 1-phosphate + H+.
Identifier: GO:0001729
Parent terms: is a lipid kinase activity
Aspect: molecular function
Evidence codes: IBA biological aspect of ancestor; IEA electronic annotation

Genes annotated directly (2):
- AGK (acylglycerol kinase): enables, IEA; IBA
- CERK (ceramide kinase): enables, IBA; IEA
